notochord posterior region
Danio rerio, ZFIN single-gene phenotypes, by affected structure or process

Portion of tissue that is the part of the notochord located in the caudal fin.

Identifier: ZFA:0001670
Parent terms: is a anatomical entity; is a portion of tissue; part of notochord; part of caudal fin skeleton
Aspect: zebrafish anatomy

Genes whose perturbation gives this phenotype (11):
- admp (anti-dorsalizing morphogenic protein): (bifurcated) WT + MO1-admp ZDB-PUB-011203-1
- apela (apelin receptor early endogenous ligand): (malformed) apela<a141/a141> (AB/TL) ZDB-PUB-140317-12
- blo: (curved dorsal) blo<tm289/tm289> ZDB-PUB-970210-9
- camk2b1 (calcium/calmodulin dependent protein kinase II beta 1): (kinked) WT + MO1-camk2b1 ZDB-PUB-090407-19
- chrd (chordin): (has fewer parts of type cell) chrd<tm84/tm84> ZDB-PUB-970210-8
- gpc4 (glypican 4): (cell separated from notochord posterior region cell) gpc4<fr6/fr6> ZDB-PUB-110603-16; (folded) gpc4<m119/m119> (AB) ZDB-PUB-970210-6
- hoxb13a (homeobox B13a): (morphology) hoxb13a<udc4/udc4> ZDB-PUB-240120-4
- socs4 (suppressor of cytokine signaling 4): (split) WT + MO2-socs4 ZDB-PUB-220226-8
- tbxta (T-box transcription factor Ta): (absent) tbxta<tc41/tc41> ZDB-PUB-020708-6; (absent) tbxta<b160/b160> (AB) ZDB-PUB-970210-9; (absent) tbxta<tc41/tc41> ZDB-PUB-970210-9
- wat: (undulate) wat<tm303a/tm303a> ZDB-PUB-970210-9
- wnt5b (wingless-type MMTV integration site family, member 5b): (bent) wnt5b<te1c/te1c> ZDB-PUB-970210-12; (bent) wnt5b<ti265/ti265> ZDB-PUB-970210-12; (bent) wnt5b<th278/th278> ZDB-PUB-970210-12; 3 more
